Phenotype: decreased endoplasmic reticulum stress
Species: Mus musculus
Database: Mouse Genome Informatics, Mammalian Phenotype annotations of single-gene genotypes
Description: reduction in the accumulation of misfolded or unfolded proteins in the endoplasmic reticulum lumen in response to stimulation by genetic or environmental factors
Identifier: MP:0031601
Synonyms: decreased ER stress; reduced endoplasmic reticulum stress; reduced ER stress
Parent terms: is a abnormal endoplasmic reticulum stress

Genes whose perturbation gives this phenotype (3):
- Cnpy2 (canopy FGF signaling regulator 2): Cnpy2<tm1.2Zhli>/Cnpy2<tm1.2Zhli> PMID:28869608
- Mgst2 (microsomal glutathione S-transferase 2): Mgst2<Gt(OST22210)Lex>/Mgst2<Gt(OST22210)Lex> PMID:26656251
- Trim29 (tripartite motif-containing 29): Trim29<tm1a(EUCOMM)Wtsi>/Trim29<tm1a(EUCOMM)Wtsi> PMID:38664417
